# antihelmintic response variant WBPhenotype:0001852

Organism: Caenorhabditis elegans
Source: WormEnrichr library Phenotypes WormBase 2018
Set type: genes associated with a phenotype

Genes (14):
acr-16 lev-1 lev-10 lev-11 lev-8 lev-9 oig-4 unc-10 unc-22 unc-29 unc-38 unc-50 unc-63 unc-74
